# nucleobase-containing small molecule metabolic process

Organism: Aspergillus nidulans FGSC A4
Source: Gene Ontology annotations
Aspect: biological process
Evidence codes: IEA electronic annotation

The cellular chemical reactions and pathways involving a nucleobase-containing small molecule: a nucleobase, a nucleoside, or a nucleotide.

Genes annotated directly: involved in, IEA (4):
pyrG, ANIA_02272, ade1, ANIA_11146

Further genes annotated to more specific terms (244):
aah1, adB, ade13, adi1, adk1, agm1, AN10230, AN10233, AN4914, AN8861, ANIA_00210, ANIA_00240, ANIA_00252, ANIA_00259, ANIA_00271, ANIA_00285, ANIA_00490, ANIA_00495, ANIA_00591, ANIA_00626, ANIA_00662, ANIA_00793, ANIA_00868, ANIA_00919, ANIA_00943,
ANIA_01071, ANIA_01082, ANIA_01115, ANIA_01202, ANIA_01263, ANIA_01271, ANIA_01396, ANIA_01498, ANIA_01523, ANIA_01524, ANIA_01580, ANIA_01694, ANIA_01715, ANIA_01745, ANIA_01767, ANIA_01806, ANIA_01834, ANIA_01888, ANIA_01965, ANIA_02013, ANIA_02180, ANIA_02315, ANIA_02334, ANIA_02378, ANIA_02410,
ANIA_02436, ANIA_02440, ANIA_02473, ANIA_02494, ANIA_02583, ANIA_02638, ANIA_02762, ANIA_02858, ANIA_02875, ANIA_02910, ANIA_02938, ANIA_02999, ANIA_03059, ANIA_03077, ANIA_03169, ANIA_03223, ANIA_03283, ANIA_03331, ANIA_03340, ANIA_03431, ANIA_03547, ANIA_03557, ANIA_03591, ANIA_03626, ANIA_03641,
ANIA_03708, ANIA_03881, ANIA_03954, ANIA_03964, ANIA_04255, ANIA_04305, ANIA_04439, ANIA_04464, ANIA_04591, ANIA_04603, ANIA_04623, ANIA_04739, ANIA_04772, ANIA_04830, ANIA_04927, ANIA_05162, ANIA_05237, ANIA_05348, ANIA_05425, ANIA_05492, ANIA_05655, ANIA_05855, ANIA_05884, ANIA_05908, ANIA_05909,
ANIA_05939, ANIA_05984, ANIA_05999, ANIA_06037, ANIA_06113, ANIA_06126, ANIA_06188, ANIA_06232, ANIA_06251, ANIA_06287, ANIA_06325, ANIA_06384, ANIA_06411, ANIA_06432, ANIA_06490, ANIA_06631, ANIA_06708, ANIA_06711, ANIA_06815, ANIA_06824, ANIA_06955, ANIA_06993, ANIA_07000, ANIA_07028, ANIA_07115,
ANIA_07353, ANIA_07363, ANIA_07502, ANIA_07588, ANIA_07666, ANIA_07711, ANIA_07754, ANIA_08019, ANIA_08021, ANIA_08022, ANIA_08115, ANIA_08121, ANIA_08203, ANIA_08204, ANIA_08213, ANIA_08323, ANIA_08364, ANIA_08388, ANIA_08443, ANIA_08457, ANIA_08524, ANIA_08533, ANIA_08542, ANIA_08545, ANIA_08551,
ANIA_08564, ANIA_08611, ANIA_08785, ANIA_08792, ANIA_08837, ANIA_08872, ANIA_08933, ANIA_08935, ANIA_09083, ANIA_09094, ANIA_09116, ANIA_09402, ANIA_09403, ANIA_09426, ANIA_09443, ANIA_09446, ANIA_10032, ANIA_10047, ANIA_10081, ANIA_10096, ANIA_10131, ANIA_10172, ANIA_10180, ANIA_10188, ANIA_10196,
ANIA_10298, ANIA_10476, ANIA_10544, ANIA_10552, ANIA_10563, ANIA_10626, ANIA_10661, ANIA_10753, ANIA_10837, ANIA_10883, ANIA_10903, ANIA_11027, ANIA_11033, ANIA_11040, ANIA_11124, ANIA_11238, ANIA_11303, ANIA_11444, ANIA_11499, ANIA_11513, ANIA_11543, ANIA_11565, ANIA_11621, ANID_20004, ANID_20010,
ANID_20017, atp4, atp8, atp9, BNA1, bna4, bna5-1, bna5-2, cpa-1, creA, cyaA, enoA, erg12, erg13, erg8, faa4, facA, fmn1, gfa1, gpdA, gsdA, gua1, gup1, hxA, hxkA,
isn1, manA, mde1, mpg1, mri1, mvd1, pdeA, pdx1, pgkA, pkiA, pyrABCN, sec53, swoH, tktA, tpiA, uaY, uaZ, ugp1, ura6

Identifier: GO:0055086
Synonyms: nucleobase, nucleoside and nucleotide metabolism
Parent terms: is a nucleobase-containing compound metabolic process; is a small molecule metabolic process
Child terms with annotated genes: nucleoside phosphate metabolic process (194); nucleobase metabolic process (30); nucleoside metabolic process (48); nucleobase-containing small molecule interconversion (1); nucleobase-containing small molecule biosynthetic process (8); nucleobase-containing small molecule catabolic process (8)
